Organism: Schizosaccharomyces pombe
Source: PomBase single-locus phenotype annotations

Genes whose perturbation gives this phenotype (1):
- taz1 (telomere length regulator): taz1delta (deletion, microscopy) PMID:11676925

Phenotype: decreased protein localization to subtelomeric heterochromatin during horsetail movement
A cell phenotype in which the localization of a protein to heterochromatin at subtelomeres is decreased during the part of meiotic prophase I in which horsetail nuclear movement takes place.
Identifier: FYPO:0004716
Synonyms: decreased protein localisation to heterochromatin at subtelomere during horsetail movement; decreased protein localization to heterochromatin at subtelomere during horsetail movement; decreased protein localization to heterochromatin at subtelomere during horsetail nuclear movement; decreased protein localization to subtelomeric heterochromatin during dynein-driven meiotic oscillatory nuclear movement; reduced protein localization to heterochromatin at subtelomere during horsetail movement
Parent terms: is a abnormal protein localization to nucleus during meiosis; is a abnormal protein localization to heterochromatin during meiosis; is a decreased protein localization to chromatin during meiotic cell cycle; is a decreased protein localization to subtelomeric heterochromatin
